MAP3K6 (mitogen-activated protein kinase kinase kinase 6)
Homo sapiens, KEA3, ARCHS4.coexp library

Content: genes co-expressed with the kinase across public RNA-seq samples

Co-expressed genes (300):
AKT1, ZC3H7B, PHLDA3, ZBTB7B, TBC1D9B, RARG, AOC3, ZMIZ2, SEPTIN9, HSF1, SYMPK, PIP5K1C, CLCN7, LZTS2, PPP1R12C, SLC2A4RG, C1R, ZBTB4, GIPC1, RAB1B, GAS6, CPTP, CRACR2B, ADAMTS15, PNPLA6,
ZSWIM8, PKP3, KIF1C, NELFB, LRP1, KANK2, AHNAK2, PHRF1, ANAPC2, RAI1, CAPN1, CYTH3, EMP1, SLC26A5, HDAC7, CD151, MAST2, ARFGAP1, ABL1, PLXNB2, TRIP6, CLUH, TSC2, EPAS1, DOCK6,
CUEDC1, CDC42EP1, CHPF2, SERINC2, SNRNP70, SLC4A2, CAPNS1, ITPKC, CEP170B, CAVIN1, SNX33, SKI, KCNQ4, OGFR, JAG2, PTPRF, GRINA, ADAM15, SIX5, BAG6, CENPB, SCAF1, PLCB3, ITGA7, TAOK2,
TEAD3, TNRC18, FOSL2, MOGS, INPPL1, PTPRQ, ZDHHC5, VEGFB, PTPN23, ALS2CL, UPF1, BOK, NDST1, C1QTNF1, MFN2, ZNF358, NBL1, MAP4, ACAP3, FKBP10, SH3GL1, LOXHD1, GANAB, PRR12, MLLT1,
DNM2, LMF2, PKD1, IFFO2, PKD1P1, PDGFRB, ZNF316, DAPK3, TLN1, SDF4, TAF1C, OPLAH, PLXNA1, CAPN2, LAMC1, SYNPO, LTBP2, TSPAN4, PFKL, INF2, TELO2, ADCY6, ADGRA2, CHPF, MMP14,
NHERF2, DAB2IP, AGRN, MAN2C1, ACTN1, CLPTM1, TRIOBP, JUP, SREBF1, MGAT4B, RPS6KA4, MAP7D1, PIEZO1, BTBD2, AEBP1, SBNO2, PCNX3, TMEM259, NFIX, NUCB1, MINK1, IDUA, NIBAN2, ITGA3, PRRC2A,
EMILIN1, IL17RC, RETSAT, RXRA, PTPRU, TSPAN9, ITPR3, PRKCSH, MYO1C, TOM1L2, PLEKHM2, SELENON, SLC9A1, CNOT12, LTBP3, CLTB, TMEM214, TRIM8, GPIHBP1, EVPL, FLNA, SEC61A1, ANGPTL2, GJB3, COL6A2,
NFIC, ANKRD52, LZTR1, SMG5, PPL, ELMO3, EPS8L2, HDLBP, FLII, PNPLA2, ARHGEF17, ZNF865, PRKACA, MFGE8, NFE2L1, MEGF6, ERF, OGDH, COL16A1, BCL9L, SLC38A10, ZBTB47, DVL1, TRIP10, RRBP1,
SACK1H, MICALL2, MXRA8, MAFK, PPP1R16A, TRAF7, KIFC2, EHD2, SLC12A4, SH3PXD2A, MIB2, LAMP1, ITGB4, SH3GLB2, HR, SORBS3, GRXCR1, SCRIB, BCAR1, PHLDB1, MED15, ZDHHC8, LRP5, KDM5C, BMP1,
OSBPL5, NACC1, NOTCH3, GSN, TMEM184B, VWA1, COL18A1, MPRIP, TRIM29, EFEMP2, GNA11, CASKIN2, CPSF1, LGALS3BP, NCOR2, AKT1S1, SBF1, ITGB5, TNS1, LTBP4, MRC2, PLXNB1, EML3, LRP10, PLXND1,
PDLIM7, LMNA, GPC1, NUMA1, H6PD, PKP1, FBLN2, ACADVL, LAMB2, PLEKHN1, SEMA3F, TIMP2, PTPA, ACTN4, GNB2, MYOF, CAPN15, EIF4G1, CDC42BPG, RHBDF1, TNS2, RAPGEF3, NHSL3, INTS1, COL6A1,
PLEC, SH3BP5L, CDC42BPB, LAMA5, SZRD1, SHC1, CD81, TFE3, SMTN, EHBP1L1, CRTAP, MXD4, MROH1, PLOD1, PYGB, CLEC3B, SYDE1, MYH9, CTIF, LENG8, SSH3, ATN1, PLOD3, ECE1, MICALL1
